Organism: Homo sapiens
Source: GTRD 20.06 (part 7 of 17)
Method: at least one ChIP-seq meta-cluster of the factor in the promoter, -1000 to +100 bp from the transcription start site

Bound genes, continued:
ENSG00000239435, ENSG00000239443, ENSG00000239445, ENSG00000239455, ENSG00000239500, ENSG00000239503, ENSG00000239517, ENSG00000239519, ENSG00000239523, ENSG00000239527, ENSG00000239528, ENSG00000239539, ENSG00000239552, ENSG00000239556, ENSG00000239559, ENSG00000239569, ENSG00000239600, ENSG00000239607, ENSG00000239614, ENSG00000239626, ENSG00000239650, ENSG00000239659, ENSG00000239706, ENSG00000239736, ENSG00000239783,
ENSG00000239792, ENSG00000239793, ENSG00000239801, ENSG00000239809, ENSG00000239828, ENSG00000239831, ENSG00000239873, ENSG00000239881, ENSG00000239899, ENSG00000239911, ENSG00000239917, ENSG00000239926, ENSG00000239941, ENSG00000239944, ENSG00000239969, ENSG00000239985, ENSG00000239986, ENSG00000240002, ENSG00000240006, ENSG00000240027, ENSG00000240033, ENSG00000240036, ENSG00000240040, ENSG00000240048, ENSG00000240050,
ENSG00000240052, ENSG00000240063, ENSG00000240097, ENSG00000240103, ENSG00000240107, ENSG00000240108, ENSG00000240132, ENSG00000240156, ENSG00000240163, ENSG00000240197, ENSG00000240216, ENSG00000240231, ENSG00000240246, ENSG00000240281, ENSG00000240328, ENSG00000240338, ENSG00000240359, ENSG00000240373, ENSG00000240375, ENSG00000240416, ENSG00000240427, ENSG00000240429, ENSG00000240477, ENSG00000240490, ENSG00000240513,
ENSG00000240520, ENSG00000240524, ENSG00000240535, ENSG00000240562, ENSG00000240579, ENSG00000240622, ENSG00000240634, ENSG00000240652, ENSG00000240667, ENSG00000240673, ENSG00000240695, ENSG00000240704, ENSG00000240751, ENSG00000240755, ENSG00000240761, ENSG00000240766, ENSG00000240774, ENSG00000240777, ENSG00000240790, ENSG00000240793, ENSG00000240868, ENSG00000240869, ENSG00000240875, ENSG00000240919, ENSG00000240935,
ENSG00000240959, ENSG00000240960, ENSG00000240970, ENSG00000240974, ENSG00000240992, ENSG00000240995, ENSG00000241022, ENSG00000241026, ENSG00000241043, ENSG00000241067, ENSG00000241073, ENSG00000241098, ENSG00000241101, ENSG00000241102, ENSG00000241103, ENSG00000241134, ENSG00000241143, ENSG00000241146, ENSG00000241162, ENSG00000241202, ENSG00000241228, ENSG00000241255, ENSG00000241257, ENSG00000241295, ENSG00000241305,
ENSG00000241318, ENSG00000241334, ENSG00000241350, ENSG00000241353, ENSG00000241358, ENSG00000241362, ENSG00000241367, ENSG00000241383, ENSG00000241411, ENSG00000241416, ENSG00000241418, ENSG00000241434, ENSG00000241438, ENSG00000241439, ENSG00000241462, ENSG00000241473, ENSG00000241489, ENSG00000241529, ENSG00000241532, ENSG00000241539, ENSG00000241547, ENSG00000241556, ENSG00000241572, ENSG00000241573, ENSG00000241592,
ENSG00000241621, ENSG00000241622, ENSG00000241627, ENSG00000241636, ENSG00000241640, ENSG00000241651, ENSG00000241661, ENSG00000241673, ENSG00000241690, ENSG00000241695, ENSG00000241721, ENSG00000241738, ENSG00000241743, ENSG00000241754, ENSG00000241767, ENSG00000241777, ENSG00000241810, ENSG00000241825, ENSG00000241838, ENSG00000241846, ENSG00000241879, ENSG00000241889, ENSG00000241907, ENSG00000241913, ENSG00000241932,
ENSG00000241946, ENSG00000241947, ENSG00000241975, ENSG00000241984, ENSG00000241985, ENSG00000241990, ENSG00000241993, ENSG00000242001, ENSG00000242017, ENSG00000242041, ENSG00000242062, ENSG00000242073, ENSG00000242094, ENSG00000242097, ENSG00000242111, ENSG00000242136, ENSG00000242147, ENSG00000242150, ENSG00000242154, ENSG00000242162, ENSG00000242163, ENSG00000242198, ENSG00000242209, ENSG00000242242, ENSG00000242246,
ENSG00000242262, ENSG00000242267, ENSG00000242272, ENSG00000242292, ENSG00000242293, ENSG00000242307, ENSG00000242326, ENSG00000242337, ENSG00000242352, ENSG00000242353, ENSG00000242358, ENSG00000242387, ENSG00000242390, ENSG00000242411, ENSG00000242440, ENSG00000242444, ENSG00000242507, ENSG00000242520, ENSG00000242529, ENSG00000242531, ENSG00000242536, ENSG00000242552, ENSG00000242561, ENSG00000242573, ENSG00000242598,
ENSG00000242602, ENSG00000242613, ENSG00000242634, ENSG00000242640, ENSG00000242660, ENSG00000242686, ENSG00000242687, ENSG00000242729, ENSG00000242735, ENSG00000242736, ENSG00000242737, ENSG00000242741, ENSG00000242756, ENSG00000242759, ENSG00000242770, ENSG00000242771, ENSG00000242791, ENSG00000242797, ENSG00000242816, ENSG00000242849, ENSG00000242850, ENSG00000242908, ENSG00000242911, ENSG00000242943, ENSG00000242948,
ENSG00000242953, ENSG00000242960, ENSG00000242970, ENSG00000242990, ENSG00000242992, ENSG00000243007, ENSG00000243014, ENSG00000243016, ENSG00000243022, ENSG00000243024, ENSG00000243038, ENSG00000243044, ENSG00000243055, ENSG00000243058, ENSG00000243085, ENSG00000243095, ENSG00000243116, ENSG00000243167, ENSG00000243193, ENSG00000243225, ENSG00000243243, ENSG00000243276, ENSG00000243280, ENSG00000243287, ENSG00000243295,
ENSG00000243300, ENSG00000243307, ENSG00000243328, ENSG00000243347, ENSG00000243352, ENSG00000243368, ENSG00000243385, ENSG00000243402, ENSG00000243404, ENSG00000243440, ENSG00000243453, ENSG00000243479, ENSG00000243491, ENSG00000243495, ENSG00000243498, ENSG00000243501, ENSG00000243507, ENSG00000243514, ENSG00000243518, ENSG00000243531, ENSG00000243538, ENSG00000243568, ENSG00000243583, ENSG00000243593, ENSG00000243635,
ENSG00000243664, ENSG00000243674, ENSG00000243679, ENSG00000243694, ENSG00000243696, ENSG00000243721, ENSG00000243744, ENSG00000243766, ENSG00000243781, ENSG00000243802, ENSG00000243810, ENSG00000243822, ENSG00000243831, ENSG00000243832, ENSG00000243864, ENSG00000243877, ENSG00000243915, ENSG00000243925, ENSG00000243930, ENSG00000243961, ENSG00000243974, ENSG00000243993, ENSG00000243995, ENSG00000244009, ENSG00000244036,
ENSG00000244039, ENSG00000244060, ENSG00000244062, ENSG00000244065, ENSG00000244086, ENSG00000244088, ENSG00000244119, ENSG00000244124, ENSG00000244142, ENSG00000244144, ENSG00000244153, ENSG00000244155, ENSG00000244157, ENSG00000244158, ENSG00000244159, ENSG00000244167, ENSG00000244171, ENSG00000244183, ENSG00000244193, ENSG00000244211, ENSG00000244213, ENSG00000244239, ENSG00000244245, ENSG00000244246, ENSG00000244255,
ENSG00000244265, ENSG00000244286, ENSG00000244292, ENSG00000244300, ENSG00000244301, ENSG00000244321, ENSG00000244331, ENSG00000244358, ENSG00000244371, ENSG00000244382, ENSG00000244422, ENSG00000244479, ENSG00000244480, ENSG00000244490, ENSG00000244493, ENSG00000244510, ENSG00000244513, ENSG00000244541, ENSG00000244556, ENSG00000244559, ENSG00000244560, ENSG00000244561, ENSG00000244571, ENSG00000244573, ENSG00000244585,
ENSG00000244619, ENSG00000244627, ENSG00000244641, ENSG00000244642, ENSG00000244649, ENSG00000244652, ENSG00000244653, ENSG00000244668, ENSG00000244676, ENSG00000244712, ENSG00000244720, ENSG00000244723, ENSG00000244730, ENSG00000244743, ENSG00000244753, ENSG00000244879, ENSG00000245059, ENSG00000245112, ENSG00000245156, ENSG00000245261, ENSG00000245281, ENSG00000245322, ENSG00000245330, ENSG00000245468, ENSG00000245526,
ENSG00000245552, ENSG00000245662, ENSG00000245694, ENSG00000245750, ENSG00000245768, ENSG00000245904, ENSG00000245910, ENSG00000245958, ENSG00000245970, ENSG00000246095, ENSG00000246100, ENSG00000246115, ENSG00000246250, ENSG00000246263, ENSG00000246283, ENSG00000246316, ENSG00000246323, ENSG00000246334, ENSG00000246448, ENSG00000246451, ENSG00000246560, ENSG00000246596, ENSG00000246627, ENSG00000246877, ENSG00000246889,
ENSG00000246898, ENSG00000246982, ENSG00000247199, ENSG00000247311, ENSG00000247317, ENSG00000247324, ENSG00000247373, ENSG00000247570, ENSG00000247699, ENSG00000247735, ENSG00000247844, ENSG00000247993, ENSG00000248015, ENSG00000248019, ENSG00000248050, ENSG00000248092, ENSG00000248101, ENSG00000248114, ENSG00000248117, ENSG00000248118, ENSG00000248120, ENSG00000248121, ENSG00000248122, ENSG00000248127, ENSG00000248128,
ENSG00000248138, ENSG00000248139, ENSG00000248159, ENSG00000248161, ENSG00000248180, ENSG00000248200, ENSG00000248202, ENSG00000248208, ENSG00000248215, ENSG00000248216, ENSG00000248222, ENSG00000248227, ENSG00000248229, ENSG00000248231, ENSG00000248235, ENSG00000248238, ENSG00000248245, ENSG00000248275, ENSG00000248278, ENSG00000248281, ENSG00000248286, ENSG00000248288, ENSG00000248290, ENSG00000248305, ENSG00000248320,
ENSG00000248334, ENSG00000248336, ENSG00000248337, ENSG00000248340, ENSG00000248347, ENSG00000248350, ENSG00000248351, ENSG00000248365, ENSG00000248374, ENSG00000248375, ENSG00000248394, ENSG00000248406, ENSG00000248408, ENSG00000248415, ENSG00000248422, ENSG00000248423, ENSG00000248444, ENSG00000248452, ENSG00000248456, ENSG00000248458, ENSG00000248461, ENSG00000248471, ENSG00000248491, ENSG00000248503, ENSG00000248510,
ENSG00000248515, ENSG00000248517, ENSG00000248528, ENSG00000248531, ENSG00000248532, ENSG00000248537, ENSG00000248538, ENSG00000248539, ENSG00000248546, ENSG00000248564, ENSG00000248568, ENSG00000248569, ENSG00000248577, ENSG00000248578, ENSG00000248585, ENSG00000248587, ENSG00000248590, ENSG00000248613, ENSG00000248616, ENSG00000248621, ENSG00000248626, ENSG00000248635, ENSG00000248637, ENSG00000248639, ENSG00000248640,
ENSG00000248641, ENSG00000248651, ENSG00000248652, ENSG00000248668, ENSG00000248676, ENSG00000248682, ENSG00000248685, ENSG00000248692, ENSG00000248693, ENSG00000248696, ENSG00000248702, ENSG00000248708, ENSG00000248716, ENSG00000248717, ENSG00000248725, ENSG00000248727, ENSG00000248740, ENSG00000248750, ENSG00000248752, ENSG00000248755, ENSG00000248763, ENSG00000248766, ENSG00000248767, ENSG00000248772, ENSG00000248778,
ENSG00000248780, ENSG00000248785, ENSG00000248794, ENSG00000248795, ENSG00000248799, ENSG00000248803, ENSG00000248807, ENSG00000248817, ENSG00000248821, ENSG00000248824, ENSG00000248840, ENSG00000248846, ENSG00000248853, ENSG00000248861, ENSG00000248867, ENSG00000248884, ENSG00000248895, ENSG00000248903, ENSG00000248909, ENSG00000248911, ENSG00000248916, ENSG00000248921, ENSG00000248925, ENSG00000248926, ENSG00000248928,
ENSG00000248942, ENSG00000248949, ENSG00000248955, ENSG00000248966, ENSG00000248969, ENSG00000248978, ENSG00000248986, ENSG00000248993, ENSG00000248996, ENSG00000248999, ENSG00000249006, ENSG00000249012, ENSG00000249014, ENSG00000249020, ENSG00000249026, ENSG00000249028, ENSG00000249031, ENSG00000249047, ENSG00000249049, ENSG00000249051, ENSG00000249055, ENSG00000249057, ENSG00000249069, ENSG00000249079, ENSG00000249081,
ENSG00000249084, ENSG00000249085, ENSG00000249092, ENSG00000249096, ENSG00000249098, ENSG00000249112, ENSG00000249116, ENSG00000249129, ENSG00000249140, ENSG00000249141, ENSG00000249149, ENSG00000249157, ENSG00000249175, ENSG00000249176, ENSG00000249189, ENSG00000249206, ENSG00000249209, ENSG00000249210, ENSG00000249212, ENSG00000249215, ENSG00000249216, ENSG00000249219, ENSG00000249226, ENSG00000249238, ENSG00000249240,
ENSG00000249245, ENSG00000249249, ENSG00000249257, ENSG00000249259, ENSG00000249262, ENSG00000249266, ENSG00000249271, ENSG00000249286, ENSG00000249287, ENSG00000249290, ENSG00000249293, ENSG00000249307, ENSG00000249311, ENSG00000249312, ENSG00000249316, ENSG00000249319, ENSG00000249330, ENSG00000249332, ENSG00000249333, ENSG00000249337, ENSG00000249345, ENSG00000249347, ENSG00000249352, ENSG00000249353, ENSG00000249360,
ENSG00000249365, ENSG00000249367, ENSG00000249368, ENSG00000249372, ENSG00000249378, ENSG00000249406, ENSG00000249407, ENSG00000249412, ENSG00000249421, ENSG00000249427, ENSG00000249433, ENSG00000249467, ENSG00000249472, ENSG00000249485, ENSG00000249490, ENSG00000249494, ENSG00000249495, ENSG00000249515, ENSG00000249519, ENSG00000249522, ENSG00000249540, ENSG00000249551, ENSG00000249562, ENSG00000249565, ENSG00000249572,
ENSG00000249582, ENSG00000249590, ENSG00000249593, ENSG00000249599, ENSG00000249600, ENSG00000249601, ENSG00000249649, ENSG00000249650, ENSG00000249661, ENSG00000249669, ENSG00000249673, ENSG00000249679, ENSG00000249686, ENSG00000249692, ENSG00000249721, ENSG00000249727, ENSG00000249738, ENSG00000249740, ENSG00000249741, ENSG00000249742, ENSG00000249743, ENSG00000249745, ENSG00000249746, ENSG00000249755, ENSG00000249766,
ENSG00000249773, ENSG00000249776, ENSG00000249779, ENSG00000249780, ENSG00000249786, ENSG00000249790, ENSG00000249798, ENSG00000249799, ENSG00000249806, ENSG00000249820, ENSG00000249834, ENSG00000249838, ENSG00000249843, ENSG00000249844, ENSG00000249846, ENSG00000249849, ENSG00000249876, ENSG00000249881, ENSG00000249888, ENSG00000249898, ENSG00000249904, ENSG00000249924, ENSG00000249930, ENSG00000249934, ENSG00000249936,
ENSG00000249942, ENSG00000249947, ENSG00000249950, ENSG00000249955, ENSG00000249956, ENSG00000249965, ENSG00000249967, ENSG00000249973, ENSG00000249985, ENSG00000249986, ENSG00000249996, ENSG00000250016, ENSG00000250027, ENSG00000250030, ENSG00000250031, ENSG00000250038, ENSG00000250039, ENSG00000250048, ENSG00000250049, ENSG00000250061, ENSG00000250068, ENSG00000250071, ENSG00000250074, ENSG00000250080, ENSG00000250082,
ENSG00000250091, ENSG00000250099, ENSG00000250100, ENSG00000250103, ENSG00000250114, ENSG00000250115, ENSG00000250118, ENSG00000250147, ENSG00000250156, ENSG00000250159, ENSG00000250162, ENSG00000250166, ENSG00000250174, ENSG00000250191, ENSG00000250195, ENSG00000250213, ENSG00000250214, ENSG00000250222, ENSG00000250238, ENSG00000250243, ENSG00000250244, ENSG00000250247, ENSG00000250250, ENSG00000250256, ENSG00000250257,
ENSG00000250264, ENSG00000250282, ENSG00000250293, ENSG00000250299, ENSG00000250306, ENSG00000250309, ENSG00000250313, ENSG00000250329, ENSG00000250331, ENSG00000250332, ENSG00000250339, ENSG00000250341, ENSG00000250343, ENSG00000250344, ENSG00000250346, ENSG00000250347, ENSG00000250349, ENSG00000250350, ENSG00000250354, ENSG00000250356, ENSG00000250357, ENSG00000250362, ENSG00000250376, ENSG00000250377, ENSG00000250385,
ENSG00000250387, ENSG00000250391, ENSG00000250398, ENSG00000250400, ENSG00000250409, ENSG00000250417, ENSG00000250424, ENSG00000250432, ENSG00000250441, ENSG00000250448, ENSG00000250455, ENSG00000250458, ENSG00000250461, ENSG00000250472, ENSG00000250474, ENSG00000250496, ENSG00000250508, ENSG00000250517, ENSG00000250519, ENSG00000250522, ENSG00000250529, ENSG00000250535, ENSG00000250536, ENSG00000250538, ENSG00000250546,
ENSG00000250560, ENSG00000250562, ENSG00000250563, ENSG00000250564, ENSG00000250568, ENSG00000250573, ENSG00000250574, ENSG00000250576, ENSG00000250592, ENSG00000250599, ENSG00000250600, ENSG00000250602, ENSG00000250603, ENSG00000250611, ENSG00000250613, ENSG00000250620, ENSG00000250622, ENSG00000250629, ENSG00000250634, ENSG00000250642, ENSG00000250644, ENSG00000250645, ENSG00000250651, ENSG00000250654, ENSG00000250658,
ENSG00000250662, ENSG00000250666, ENSG00000250667, ENSG00000250672, ENSG00000250677, ENSG00000250678, ENSG00000250684, ENSG00000250692, ENSG00000250705, ENSG00000250711, ENSG00000250715, ENSG00000250716, ENSG00000250725, ENSG00000250727, ENSG00000250728, ENSG00000250740, ENSG00000250749, ENSG00000250750, ENSG00000250753, ENSG00000250756, ENSG00000250760, ENSG00000250761, ENSG00000250762, ENSG00000250767, ENSG00000250768,
ENSG00000250770, ENSG00000250771, ENSG00000250790, ENSG00000250815, ENSG00000250825, ENSG00000250828, ENSG00000250835, ENSG00000250848, ENSG00000250850, ENSG00000250853, ENSG00000250860, ENSG00000250862, ENSG00000250869, ENSG00000250877, ENSG00000250891, ENSG00000250900, ENSG00000250905, ENSG00000250906, ENSG00000250909, ENSG00000250910, ENSG00000250913, ENSG00000250914, ENSG00000250922, ENSG00000250923, ENSG00000250929,
ENSG00000250938, ENSG00000250942, ENSG00000250956, ENSG00000250961, ENSG00000250962, ENSG00000250966, ENSG00000250968, ENSG00000250971, ENSG00000250972, ENSG00000250973, ENSG00000250979, ENSG00000250986, ENSG00000251001, ENSG00000251003, ENSG00000251011, ENSG00000251012, ENSG00000251015, ENSG00000251018, ENSG00000251026, ENSG00000251032, ENSG00000251038, ENSG00000251062, ENSG00000251078, ENSG00000251079, ENSG00000251101,
ENSG00000251107, ENSG00000251112, ENSG00000251118, ENSG00000251123, ENSG00000251131, ENSG00000251142, ENSG00000251151, ENSG00000251161, ENSG00000251164, ENSG00000251171, ENSG00000251182, ENSG00000251184, ENSG00000251186, ENSG00000251187, ENSG00000251188, ENSG00000251193, ENSG00000251196, ENSG00000251204, ENSG00000251209, ENSG00000251215, ENSG00000251234, ENSG00000251250, ENSG00000251254, ENSG00000251273, ENSG00000251276,
ENSG00000251279, ENSG00000251284, ENSG00000251288, ENSG00000251296, ENSG00000251298, ENSG00000251299, ENSG00000251301, ENSG00000251309, ENSG00000251317, ENSG00000251325, ENSG00000251345, ENSG00000251348, ENSG00000251357, ENSG00000251360, ENSG00000251361, ENSG00000251363, ENSG00000251374, ENSG00000251396, ENSG00000251401, ENSG00000251405, ENSG00000251418, ENSG00000251424, ENSG00000251427, ENSG00000251435, ENSG00000251436,
ENSG00000251437, ENSG00000251438, ENSG00000251440, ENSG00000251445, ENSG00000251450, ENSG00000251453, ENSG00000251455, ENSG00000251458, ENSG00000251461, ENSG00000251463, ENSG00000251467, ENSG00000251483, ENSG00000251484, ENSG00000251485, ENSG00000251492, ENSG00000251495, ENSG00000251504, ENSG00000251508, ENSG00000251516, ENSG00000251521, ENSG00000251526, ENSG00000251535, ENSG00000251537, ENSG00000251539, ENSG00000251550,
ENSG00000251569, ENSG00000251583, ENSG00000251584, ENSG00000251587, ENSG00000251588, ENSG00000251593, ENSG00000251604, ENSG00000251614, ENSG00000251619, ENSG00000251623, ENSG00000251624, ENSG00000251635, ENSG00000251638, ENSG00000251639, ENSG00000251644, ENSG00000251666, ENSG00000251670, ENSG00000251675, ENSG00000251680, ENSG00000251682, ENSG00000251685, ENSG00000251689, ENSG00000251735, ENSG00000251775, ENSG00000251802,
ENSG00000251822, ENSG00000251838, ENSG00000251844, ENSG00000251974, ENSG00000252011, ENSG00000252045, ENSG00000252096, ENSG00000252139, ENSG00000252190, ENSG00000252192, ENSG00000252200, ENSG00000252211, ENSG00000252230, ENSG00000252284, ENSG00000252296, ENSG00000252409, ENSG00000252410, ENSG00000252461, ENSG00000252473, ENSG00000252569, ENSG00000252580, ENSG00000252690, ENSG00000252719, ENSG00000252762, ENSG00000252787,
ENSG00000252804, ENSG00000252839, ENSG00000252850, ENSG00000252989, ENSG00000252993, ENSG00000253013, ENSG00000253041, ENSG00000253047, ENSG00000253049, ENSG00000253067, ENSG00000253072, ENSG00000253079, ENSG00000253086, ENSG00000253102, ENSG00000253105, ENSG00000253111, ENSG00000253114, ENSG00000253125, ENSG00000253133, ENSG00000253135, ENSG00000253172, ENSG00000253173, ENSG00000253178, ENSG00000253180, ENSG00000253181,
ENSG00000253186, ENSG00000253196, ENSG00000253213, ENSG00000253216, ENSG00000253217, ENSG00000253218, ENSG00000253224, ENSG00000253226, ENSG00000253227, ENSG00000253228, ENSG00000253232, ENSG00000253234, ENSG00000253236, ENSG00000253237, ENSG00000253242, ENSG00000253244, ENSG00000253257, ENSG00000253258, ENSG00000253266, ENSG00000253269, ENSG00000253288, ENSG00000253290, ENSG00000253299, ENSG00000253320, ENSG00000253329,
ENSG00000253330, ENSG00000253338, ENSG00000253341, ENSG00000253348, ENSG00000253364, ENSG00000253377, ENSG00000253379, ENSG00000253382, ENSG00000253383, ENSG00000253385, ENSG00000253390, ENSG00000253391, ENSG00000253394, ENSG00000253395, ENSG00000253396, ENSG00000253410, ENSG00000253415, ENSG00000253421, ENSG00000253422, ENSG00000253428, ENSG00000253429, ENSG00000253434, ENSG00000253438, ENSG00000253445, ENSG00000253454,
ENSG00000253455, ENSG00000253460, ENSG00000253467, ENSG00000253468, ENSG00000253477, ENSG00000253480, ENSG00000253481, ENSG00000253483, ENSG00000253493, ENSG00000253496, ENSG00000253507, ENSG00000253512, ENSG00000253516, ENSG00000253535, ENSG00000253536, ENSG00000253541, ENSG00000253543, ENSG00000253549, ENSG00000253552, ENSG00000253553, ENSG00000253555, ENSG00000253560, ENSG00000253563, ENSG00000253564, ENSG00000253567,
ENSG00000253570, ENSG00000253582, ENSG00000253590, ENSG00000253603, ENSG00000253605, ENSG00000253606, ENSG00000253615, ENSG00000253618, ENSG00000253623, ENSG00000253633, ENSG00000253639, ENSG00000253653, ENSG00000253654, ENSG00000253655, ENSG00000253660, ENSG00000253665, ENSG00000253666, ENSG00000253667, ENSG00000253669, ENSG00000253676, ENSG00000253677, ENSG00000253680, ENSG00000253688, ENSG00000253691, ENSG00000253695,
ENSG00000253698, ENSG00000253702, ENSG00000253707, ENSG00000253711, ENSG00000253712, ENSG00000253720, ENSG00000253755, ENSG00000253760, ENSG00000253771, ENSG00000253784, ENSG00000253785, ENSG00000253798, ENSG00000253799, ENSG00000253801, ENSG00000253808, ENSG00000253817, ENSG00000253819, ENSG00000253820, ENSG00000253821, ENSG00000253822, ENSG00000253834, ENSG00000253840, ENSG00000253841, ENSG00000253843, ENSG00000253852,
ENSG00000253858, ENSG00000253861, ENSG00000253865, ENSG00000253874, ENSG00000253875, ENSG00000253882, ENSG00000253884, ENSG00000253889, ENSG00000253893, ENSG00000253894, ENSG00000253899, ENSG00000253907, ENSG00000253912, ENSG00000253915, ENSG00000253917, ENSG00000253919, ENSG00000253923, ENSG00000253924, ENSG00000253940, ENSG00000253945, ENSG00000253954, ENSG00000253959, ENSG00000253961, ENSG00000253964, ENSG00000253966,
ENSG00000253971, ENSG00000253975, ENSG00000253980, ENSG00000253981, ENSG00000254002, ENSG00000254010, ENSG00000254013, ENSG00000254014, ENSG00000254023, ENSG00000254027, ENSG00000254034, ENSG00000254037, ENSG00000254042, ENSG00000254045, ENSG00000254051, ENSG00000254054, ENSG00000254064, ENSG00000254065, ENSG00000254066, ENSG00000254067, ENSG00000254070, ENSG00000254080, ENSG00000254086, ENSG00000254088, ENSG00000254091,
ENSG00000254099, ENSG00000254100, ENSG00000254103, ENSG00000254105, ENSG00000254112, ENSG00000254114, ENSG00000254119, ENSG00000254124, ENSG00000254127, ENSG00000254131, ENSG00000254140, ENSG00000254150, ENSG00000254151, ENSG00000254163, ENSG00000254170, ENSG00000254178, ENSG00000254182, ENSG00000254183, ENSG00000254185, ENSG00000254190, ENSG00000254192, ENSG00000254195, ENSG00000254197, ENSG00000254199, ENSG00000254212,
ENSG00000254213, ENSG00000254215, ENSG00000254223, ENSG00000254225, ENSG00000254233, ENSG00000254247, ENSG00000254255, ENSG00000254262, ENSG00000254265, ENSG00000254268, ENSG00000254270, ENSG00000254271, ENSG00000254272, ENSG00000254273, ENSG00000254275, ENSG00000254283, ENSG00000254286, ENSG00000254294, ENSG00000254297, ENSG00000254305, ENSG00000254308, ENSG00000254309, ENSG00000254310, ENSG00000254313, ENSG00000254314,
ENSG00000254320, ENSG00000254328, ENSG00000254331, ENSG00000254332, ENSG00000254333, ENSG00000254342, ENSG00000254348, ENSG00000254352, ENSG00000254363, ENSG00000254367, ENSG00000254387, ENSG00000254388, ENSG00000254396, ENSG00000254406, ENSG00000254417, ENSG00000254418, ENSG00000254427, ENSG00000254441, ENSG00000254442, ENSG00000254447, ENSG00000254449, ENSG00000254450, ENSG00000254454, ENSG00000254455, ENSG00000254456,
ENSG00000254465, ENSG00000254479, ENSG00000254481, ENSG00000254483, ENSG00000254487, ENSG00000254489, ENSG00000254496, ENSG00000254497, ENSG00000254502, ENSG00000254509, ENSG00000254518, ENSG00000254527, ENSG00000254537, ENSG00000254543, ENSG00000254552, ENSG00000254553, ENSG00000254554, ENSG00000254557, ENSG00000254562, ENSG00000254564, ENSG00000254569, ENSG00000254572, ENSG00000254582, ENSG00000254583, ENSG00000254590,
ENSG00000254594, ENSG00000254596, ENSG00000254607, ENSG00000254610, ENSG00000254616, ENSG00000254618, ENSG00000254621, ENSG00000254623, ENSG00000254633, ENSG00000254635, ENSG00000254638, ENSG00000254644, ENSG00000254670, ENSG00000254673, ENSG00000254678, ENSG00000254680, ENSG00000254687, ENSG00000254692, ENSG00000254699, ENSG00000254702, ENSG00000254706, ENSG00000254708, ENSG00000254719, ENSG00000254725, ENSG00000254727,
ENSG00000254730, ENSG00000254732, ENSG00000254733, ENSG00000254735, ENSG00000254747, ENSG00000254755, ENSG00000254758, ENSG00000254760, ENSG00000254762, ENSG00000254767, ENSG00000254771, ENSG00000254779, ENSG00000254780, ENSG00000254786, ENSG00000254789, ENSG00000254791, ENSG00000254794, ENSG00000254799, ENSG00000254801, ENSG00000254811, ENSG00000254812, ENSG00000254816, ENSG00000254817, ENSG00000254842, ENSG00000254850,
ENSG00000254853, ENSG00000254854, ENSG00000254855, ENSG00000254860, ENSG00000254871, ENSG00000254879, ENSG00000254883, ENSG00000254887, ENSG00000254890, ENSG00000254892, ENSG00000254893, ENSG00000254909, ENSG00000254915, ENSG00000254924, ENSG00000254929, ENSG00000254935, ENSG00000254941, ENSG00000254943, ENSG00000254944, ENSG00000254949, ENSG00000254953, ENSG00000254966, ENSG00000254973, ENSG00000254974, ENSG00000254979,
ENSG00000254984, ENSG00000254988, ENSG00000255000, ENSG00000255001, ENSG00000255003, ENSG00000255007, ENSG00000255011, ENSG00000255014, ENSG00000255027, ENSG00000255039, ENSG00000255045, ENSG00000255050, ENSG00000255054, ENSG00000255059, ENSG00000255073, ENSG00000255074, ENSG00000255075, ENSG00000255085, ENSG00000255093, ENSG00000255094, ENSG00000255104, ENSG00000255105, ENSG00000255109, ENSG00000255110, ENSG00000255111,
ENSG00000255113, ENSG00000255115, ENSG00000255121, ENSG00000255122, ENSG00000255123, ENSG00000255125, ENSG00000255128, ENSG00000255136, ENSG00000255139, ENSG00000255141, ENSG00000255144, ENSG00000255145, ENSG00000255146, ENSG00000255147, ENSG00000255159, ENSG00000255161, ENSG00000255163, ENSG00000255166, ENSG00000255169, ENSG00000255182, ENSG00000255187, ENSG00000255188, ENSG00000255190, ENSG00000255193, ENSG00000255198,
ENSG00000255200, ENSG00000255207, ENSG00000255214, ENSG00000255220, ENSG00000255226, ENSG00000255230, ENSG00000255232, ENSG00000255234, ENSG00000255236, ENSG00000255239, ENSG00000255254, ENSG00000255257, ENSG00000255265, ENSG00000255267, ENSG00000255270, ENSG00000255280, ENSG00000255286, ENSG00000255288, ENSG00000255291, ENSG00000255292, ENSG00000255293, ENSG00000255296, ENSG00000255299, ENSG00000255300, ENSG00000255311,
ENSG00000255315, ENSG00000255318, ENSG00000255326, ENSG00000255327, ENSG00000255330, ENSG00000255331, ENSG00000255336, ENSG00000255338, ENSG00000255339, ENSG00000255342, ENSG00000255347, ENSG00000255356, ENSG00000255365, ENSG00000255369, ENSG00000255377, ENSG00000255379, ENSG00000255390, ENSG00000255397, ENSG00000255400, ENSG00000255401, ENSG00000255403, ENSG00000255409, ENSG00000255418, ENSG00000255422, ENSG00000255427,
ENSG00000255432, ENSG00000255439, ENSG00000255441, ENSG00000255443, ENSG00000255445, ENSG00000255448, ENSG00000255452, ENSG00000255465, ENSG00000255471, ENSG00000255485, ENSG00000255489, ENSG00000255493, ENSG00000255505, ENSG00000255507, ENSG00000255508, ENSG00000255513, ENSG00000255517, ENSG00000255519, ENSG00000255533, ENSG00000255535, ENSG00000255541, ENSG00000255551, ENSG00000255552, ENSG00000255563, ENSG00000255568,
ENSG00000255575, ENSG00000255581, ENSG00000255583, ENSG00000255585, ENSG00000255595, ENSG00000255606, ENSG00000255627, ENSG00000255641, ENSG00000255642, ENSG00000255663, ENSG00000255664, ENSG00000255666, ENSG00000255669, ENSG00000255672, ENSG00000255679, ENSG00000255700, ENSG00000255703, ENSG00000255725, ENSG00000255726, ENSG00000255727, ENSG00000255730, ENSG00000255734, ENSG00000255749, ENSG00000255760, ENSG00000255763

Factor: FOXA1 (forkhead box A1)
